Organism: Homo sapiens
Source: DSigDB
Evidence: PubChem bioassay activity

Targets (3):
- CYP1A2 (cytochrome P450 family 1 subfamily A member 2)
- CYP2C19 (cytochrome P450 family 2 subfamily C member 19): Potency 0.7943 uM
- CYP2C9 (cytochrome P450 family 2 subfamily C member 9): Potency 3.9811 uM

Compound: MY-5445
